Organism: Homo sapiens
Source: Enrichr library Rummagene transcription factors
Set type: gene sets mined from supplementary tables of open-access papers
Resource: https://rummagene.com/

Genes (1733):
AAK1, AATF, ABCA3, ABCA4, ABCB6, ABCG2, ABHD4, ABI2, ABL1, ACAD11, ACADL, ACADM, ACADVL, ACAP1, ACAT2, ACER3, ACKR3, ACOX1, ACOX2, ACP3, ACP5, ACSF2, ACSL4, ACTA1, ACTC1,
ACTG2, ACTN1, ACTN3, ACVR1, ADAM23, ADAMTS1, ADAMTS12, ADAMTS16, ADAMTS18, ADAMTS2, ADAMTS3, ADAMTS4, ADAMTS8, ADAMTS9, ADAMTSL3, ADGRA2, ADGRB1, ADGRG1, ADGRG2, ADM, ADM2, ADORA1, ADPRH, ADRA2A, ADRA2C,
AEBP1, AFF2, AFP, AGK, AGPAT4, AHR, AJUBA, AKAP5, AKAP7, AKR7A2, AKR7A3, AKR7L, ALCAM, ALDH1A2, ALDH1B1, ALDH4A1, ALDOC, AMOTL2, AMT, ANAPC4, ANG, ANGPTL4, ANKHD1, ANKHD1-EIF4EBP3, ANKRD10,
ANKRD13B, ANKRD33B, ANKRD35, ANKRD52, ANKRD65, ANKRD7, ANKS4B, ANKUB1, ANO1, ANP32E, ANPEP, ANTXR1, AP3B2, AP3M2, AP5B1, APBA1, APELA, APOBEC3B, APOBEC3D, APOBEC3F, APOBEC3G, APOBEC3H, APOC1, AR, ARAP2,
ARAP3, ARF6, ARGLU1, ARHGAP21, ARHGAP24, ARHGAP28, ARHGAP29, ARHGAP31, ARHGAP36, ARHGAP4, ARHGAP45, ARHGEF10L, ARHGEF17, ARHGEF25, ARID1B, ARL3, ARL5A, ARRB1, ARTN, ASF1A, ASXL3, ATCAY, ATF3, ATG16L2, ATG4D,
ATP10A, ATP13A2, ATP1A2, ATP2A3, ATP2B1, ATP2B4, ATP5PD, ATP6V0E2, ATP6V1A, ATP7A, ATP8B3, ATP8B4, AUTS2, B3GAT1, B4GALNT3, BACE2, BACH2, BAIAP2, BAMBI, BARX1, BASP1, BCAT1, BCKDHA, BCL11B, BCL2L11,
BCL6B, BCLAF1, BEND4, BEX1, BEX2, BEX3, BICRA, BLOC1S4, BLVRA, BMERB1, BMP2, BMP4, BMP7, BMPER, BNC2, BPNT1, BPNT2, BRD4, BRSK2, BSCL2, BSG, BTAF1, BUB1B-PAK6, BZW2, C1QTNF6,
C2CD2, C2CD4B, C5, CA11, CA2, CA5B, CA8, CABCOCO1, CACHD1, CACNA1G, CACNA2D3, CADM1, CADM3, CALCOCO2, CALCR, CALHM2, CALHM4, CALU, CAMKV, CAMSAP3, CAMTA2, CAPN12, CAPN13, CAPN5, CAPN9,
CARMIL3, CASP8AP2, CASTOR2, CASTOR3P, CAVIN1, CBR1, CCDC106, CCDC134, CCDC136, CCDC14, CCDC149, CCDC150, CCDC71L, CCDC74A, CCDC74B, CCDC82, CCKBR, CCL18, CCL26, CCL3, CCL3L1, CCL3L3, CCN1, CCN2, CCND3,
CCNG1, CCNL1, CCNL2, CCPG1, CD1D, CD200R1, CD200R1L, CD46, CD63, CD74, CD99, CDC26, CDC42BPG, CDC50A, CDCA7L, CDH11, CDH24, CDH4, CDH5, CDH9, CDK18, CDKN1C, CDKN2D, CDON, CDX1,
CEBPA, CEBPB, CEBPD, CENPU, CFAP95, CFC1, CFC1B, CGN, CGNL1, CHAD, CHCHD2, CHCHD2P9, CHD7, CHEK2, CHIC2, CHMP6, CHN2, CHRD, CHRDL1, CHRFAM7A, CHRNA5, CHRNA7, CHST1, CHST2, CHST3,
CHST5, CHST6, CHST8, CILK1, CITED4, CKMT1A, CKMT1B, CLCN5, CLDN10, CLDN11, CLDN18, CLDN4, CLDN6, CLIC5, CLIP3, CLK1, CLPB, CLSTN2, CNGA4, CNKSR3, CNN1, CNR1, CNTN4, CNTN5, CNTNAP2,
CNTNAP3, CNTNAP3B, CNTNAP3C, COBLL1, COCH, COL11A2, COL13A1, COL14A1, COL22A1, COL26A1, COL2A1, COL5A1, COL6A3, COL7A1, COL9A3, CORO2A, COX18, COX20, CPEB2, CPEB3, CPEB4, CPNE3, CPT1C, CRABP2, CRACD,
CRB2, CRB3, CREBBP, CREBZF, CRHBP, CRIM1, CRIP2, CRLF1, CRMP1, CRPPA, CRYBB1, CRYBG1, CRYM, CSAD, CSF1, CSRNP1, CTDSPL, CTNNA1, CTSK, CTSL, CTSV, CTU2, CUEDC2, CUTA, CXCL1,
CXCL2, CXCL3, CYFIP2, CYP1A1, CYP1B1, CYP2S1, CYP4X1, CYP51A1, DAB1, DACT1, DAZ1, DAZ2, DAZ3, DAZ4, DAZL, DCAF10, DCBLD1, DCC, DCDC2, DCLK1, DCX, DDX60, DEDD2, DEF8, DENND5B,
DEPDC7, DHCR7, DIAPH2, DIO2, DIO3, DIPK1A, DISP1, DLGAP1, DLGAP4, DLL1, DLL3, DLX1, DLX2, DLX5, DMD, DMKN, DMPK, DMRT1, DMTF1, DMXL1, DNAJB5, DNAJC2, DNAJC6, DNM1, DOCK2,
DOCK3, DOCK9, DOK1, DOK4, DOK6, DPP7, DPPA4, DPY19L2, DPY19L2P1, DPY19L2P2, DPY19L3, DPYSL5, DR1, DRC11, DSE, DTYMK, DUSP1, DUSP2, DUSP8, DUSP9, DVL3, DYRK3, ECE1, ECEL1, ECSIT,
EDA, EEF1A2, EEF2KMT, EEFSEC, EFEMP1, EFHD2, EFNA1, EFNB2, EFNB3, EGFLAM, EGLN3, EHD2, EIF1B, EIF5, EIF5A, EIF5AL1, ELAPOR2, ELF4, ELL, ELL2, ELOVL5, EMB, EMC10, EME2, EN1,
ENDOG, ENG, ENPP1, ENTPD3, ENTREP2, EOMES, EPAS1, EPB41L1, EPDR1, EPHA2, EPHA3, EPHA4, EPHA7, EPHB1, EPHB2, EPHB6, EPM2AIP1, EPOR, EPS15, EPS8L2, EPSTI1, ERCC1, ERG28, ERN1, ESAM,
ESCO1, ESRRA, ESRRG, ESYT1, ETV3, ETV4, ETV5, EVA1B, EVI5L, EVX1, EXOSC4, EXOSC6, EXPH5, EXTL2, F12, F2R, F2RL1, FA2H, FAAH, FABP3, FADS1, FADS2, FADS3, FAM110A, FAM124B,
FAM162B, FAM174B, FAM184A, FAM184B, FAM20A, FAM219B, FAM43A, FAM86B1, FAM86B2, FAR2, FAT2, FBLIM1, FBLN1, FBLN2, FBN1, FBN2, FBP1, FBRSL1, FBXL14, FBXO2, FBXO22, FCGBP, FCHSD1, FCSK, FDFT1,
FDPS, FEM1A, FGF17, FGFBP1, FGFBP3, FGFR2, FHDC1, FHL2, FHL3, FIGN, FKBP10, FLNB, FLT1, FLVCR1, FMN2, FNBP1, FNDC5, FOLR1, FOS, FOSL1, FOSL2, FOXA3, FOXF1, FOXF2, FOXI2,
FOXJ1, FOXO3, FOXO4, FOXP4, FRG2, FRG2B, FRG2C, FRMD4B, FRMD6, FRRS1, FRY, FSD1, FSD1L, FST, FSTL1, FSTL4, FTL, FUCA2, FUT4, FZD1, FZD10, FZD4, FZD7, FZD8, GAB2,
GAB4, GABBR1, GABRA1, GABRA2, GABRA3, GABRA4, GABRB3, GABRE, GABRP, GAD1, GADD45B, GADD45G, GADL1, GAL, GALNT10, GALNT17, GALNT7, GALNTL6, GAN, GAP43, GAPT, GAREM1, GATA2, GATA3, GATA4,
GATA5, GATAD2A, GATM, GCDH, GCNT1, GDAP1, GFRA2, GGT1, GGT2P, GGT3P, GGTLC1, GGTLC2, GGTLC3, GLI2, GLI3, GLIPR2, GLIS3, GLMN, GLS2, GNA11, GNA14, GNAL, GNAZ, GNG2, GNRHR,
GPC1, GPC4, GPC6, GPER1, GPR143, GPR157, GPR162, GPR173, GPR176, GPRC5B, GPRC5C, GPSM3, GPX2, GPX3, GREB1L, GREM1, GRHL1, GRHL2, GRIA2, GRIK5, GRIP1, GRM8, GSTA1, GSTA2, GSTA3,
GSTA5, GSTM2, GSTM3, GSTT2, GSTT2B, GTF2IRD2, GTF2IRD2B, GTF3A, GYG1, GYS2, GZMK, H1-10, H2AC25, H2AJ, H2BC26, HAGH, HAND1, HAND2, HAS1, HAS2, HAS3, HAUS1, HCK, HDAC4, HDAC6,
HDAC9, HEBP1, HECA, HEG1, HELZ, HERC1, HERC3, HERPUD1, HES6, HGF, HHIP, HIBCH, HIC2, HINT3, HIPK2, HIPK3, HIVEP1, HIVEP2, HK2, HLA-DRA, HMGA2, HMGCR, HMGCS1, HMOX1, HMX1,
HNRNPD, HNRNPH1, HORMAD1, HOXB2, HOXB5, HOXB6, HOXB8, HOXB9, HPCAL1, HPGD, HS3ST3A1, HS3ST4, HS6ST2, HSBP1, HSD17B11, HSD17B4, HSD17B7, HSF1, HSPA1A, HSPB8, HTR7, HTRA3, HUWE1, HVCN1, HYI,
HYOU1, ICAM1, ID1, ID2, ID3, ID4, IER2, IER5L, IFFO2, IFITM1, IFITM2, IFITM3, IFNGR1, IFT27, IFT46, IGDCC3, IGF1, IGF1R, IGF2, IGFBP3, IGFBP4, IGFBP6, IGLON5, IGSF1, IGSF21,
IGSF9, IKBIP, IL17RC, IL17RD, IL17RE, IL18BP, IL23A, IL6R, IMPDH1, INF2, INHBB, INO80C, INSIG1, INSYN1, INSYN2B, INTS6L, IQCE, IQGAP2, IRAG1, IRF2BPL, IRS4, IRX6, ISL1, ITGA5, ITGA7,
ITGA9, ITGAV, ITGB3, ITGB4, ITGB5, ITLN1, ITLN2, ITPR2, JADE3, JAG1, JAK2, JAKMIP1, JAM3, JDP2, JMY, JUN, JUNB, JUND, JUP, KANK3, KANK4, KANTR, KAT2B, KAT7, KBTBD7,
KCND1, KCND3, KCNE3, KCNJ12, KCNJ18, KCNJ3, KCNK1, KCNK12, KCNMA1, KCNQ2, KCNQ3, KCNS3, KCNT2, KCNV1, KCTD17, KDM4B, KDM6B, KDM7A, KDR, KEL, KHDC4, KHNYN, KIAA0513, KIAA1217, KIF13B,
KIF16B, KIF1A, KIF1C, KIF21A, KIF5A, KIFAP3, KIT, KLF4, KLF5, KLHL24, KLHL4, KLK6, KLKB1, KLRB1, KLRG2, KRAS, KRT18, KRT7, KTI12, L1CAM, L1TD1, LAMA2, LAMA4, LAMC2, LAMP2,
LARGE2, LBH, LCK, LDHA, LDLR, LEFTY2, LENG8, LGALS3BP, LGR5, LHX1, LIN7B, LIN7C, LINGO1, LIPA, LIPH, LMOD2, LNX1, LONP2, LPAR2, LRATD2, LRIG1, LRP10, LRP11, LRP2, LRP4,
LRP8, LRRC32, LRRC75B, LRRFIP1, LRRN1, LRRN2, LUC7L3, LY6G5B, LYNX1, LYNX1-SLURP2, LYPD1, LYST, LZTS1, MAB21L3, MACIR, MACROD1, MAF, MAFB, MAGEH1, MAGI3, MALL, MAML2, MAN1C1, MANEA, MAP1A,
MAP2K3, MAP3K12, MAP3K6, MAPK11, MAPK12, MAPK14, MAPK8IP2, MARCHF1, MARK1, MARK2, MAST2, MAT2A, MATN3, MATR3, MBOAT2, MCOLN1, MCOLN3, MECOM, MED12L, MED13L, MEGF9, MEIS1, MEIS2, MERTK, MEST,
METRNL, MEX3D, MFAP3L, MFGE8, MFSD6, MGAT5B, MGRN1, MICAL1, MICOS10-NBL1, MID1, MID1IP1, MIDEAS, MIDN, MITD1, MITF, MIXL1, MLXIP, MMP14, MMP15, MMP17, MMP25, MMRN2, MN1, MNDA, MOB3B,
MOSPD1, MPC2, MPDU1, MPP3, MRGPRF, MRPL46, MRPL53, MSANTD2, MSI1, MSMO1, MSX1, MSX2, MT1X, MT2A, MTR, MTSS2, MTUS1, MTUS2, MVB12B, MVP, MYCN, MYL9, MYLK3, MYO1B, MYO5B,
MYO5C, MYO7A, MYOZ3, MYSM1, MZF1, N4BP2L2, N4BP3, NAALADL2, NAF1, NALF1, NAP1L1, NBEA, NBL1, NCAN, NCEH1, NCKAP1, NCKAP5, NCOA2, NCOA4, NCOA7, NDRG1, NDRG4, NDUFA9, NDUFAF3, NDUFC2,
NDUFC2-KCTD14, NEB, NEBL, NECAB1, NECAB3, NEDD9, NEFL, NEIL1, NEK6, NELL2, NEO1, NET1, NF2, NFATC4, NFE2L3, NFKBIA, NFKBIL1, NGFR, NHSL1, NHSL2, NIBAN1, NIPAL3, NKAIN1, NKTR, NKX2-4,
NLGN2, NLGN3, NMT2, NOCT, NOG, NOS1, NOS3, NPAT, NPBWR1, NPEPL1, NPFF, NPFFR2, NPHP4, NPM2, NPR1, NPY, NPY1R, NQO2, NR2F2, NR4A2, NRBP2, NRK, NSMCE1, NT5C2, NTRK3,
NTS, NUAK1, NUDT1, NUDT10, NUDT11, NUDT15, NUDT4, NYNRIN, OAF, OBI1, OBSCN, ODAM, OGT, OLFM1, OLFM3, OPRK1, OR1C1, OR4M1, OR4M2, OR4M2B, OR5V1, ORMDL1, OVCH2, OVOL1, OVOL2,
OXTR, P2RY1, P3H1, P3H2, P4HTM, PABPC1L, PACS1, PACSIN3, PAK6, PALLD, PALM, PALM3, PAM, PAN3, PAQR8, PARD3B, PAXBP1, PC, PCBP2, PCDH1, PCDH11X, PCDH11Y, PCDH19, PCDH20, PCDH7,
PCDHB5, PCK2, PCMTD1, PCOLCE2, PCP4L1, PCSK2, PCSK6, PCSK9, PCYT1B, PDE2A, PDE4B, PDGFRA, PDHB, PDIA3, PDK4, PDLIM1, PDLIM7, PDZD4, PDZK1, PDZK1P1, PEA15, PEG10, PELI2, PEX3, PGAP4,
PGGHG, PHC1, PHC2, PHF1, PHKA1, PHLDA1, PHLPP1, PHTF1, PIAS3, PIK3R1, PIM2, PINK1, PIPOX, PIR, PITX2, PIWIL1, PKDCC, PKIB, PLA2G3, PLAAT3, PLAAT5, PLBD1, PLCB2, PLCB4, PLCXD1,
PLEKHA2, PLEKHA4, PLEKHA7, PLEKHG5, PLEKHM2, PLEKHM3, PLEKHO1, PLK2, PLP1, PLPP2, PLPP4, PLS3, PLXNB1, PLXNB2, PMM1, PMP22, PNISR, PNMA2, PNMA3, PNN, PNP, PNPLA6, PODXL, POLR2A, POLR2J,
POLR2J2, POLR2J3, POM121, POM121B, POM121C, POMK, PON2, POP1, POU4F1, PPARG, PPDPF, PPP1R14C, PPP1R15A, PPP1R16B, PPP1R1B, PPP2R2C, PQBP1, PRDM5, PREX2, PRKACB, PRKCA, PRKCE, PRKD1, PRND, PROB1,
PRPH, PRR11, PRR15, PRR16, PRRG3, PRRT2, PRRT3, PRSS12, PRSS23, PRUNE2, PRXL2B, PSAT1, PSD4, PSIP1, PSTPIP2, PTAR1, PTCD1, PTGR1, PTH1R, PTPN12, PTPN2, PTPN21, PTPN23, PTPRC, PTPRF,
PVR, PVRIG, PXDC1, PYGL, PYHIN1, PYY, PYY3, QKI, R3HCC1, RAB11FIP1, RAB11FIP3, RAB17, RAB20, RAB37, RAB3B, RAB3C, RAD54L2, RAI1, RAMP1, RAP1A, RAP1GAP2, RARG, RARRES2, RASD1, RASGRP1,
RASGRP2, RASL11B, RBBP8NL, RBM24, RBM47, RBP1, RCAN2, RCAN3, RCSD1, REC8, REEP2, RELL2, RELN, RERE, RFK, RGL3, RGS1, RGS13, RGS16, RGS17, RGS2, RGS5, RGS6, RGS9, RHBDL3,
RHOB, RHOQ, RHOU, RHPN1, RHPN2, RHPN2P1, RIC1, RIC3, RIN3, RIPOR1, RNF126, RNF144B, RNF145, RNF152, RNF157, RNF187, RNF19A, RNF6, RNPEPL1, ROBO1, ROBO2, ROR1, RPRM, RPRML, RPS6KA4,
RPSA, RPSA2, RPUSD3, RREB1, RRM2B, RSPO2, RTN1, RUBCN, RYR1, RYR2, S100A14, S100A16, S100Z, SALL1, SALL2, SAMD11, SAMD3, SAMHD1, SASH1, SAT1, SAXO6, SCD, SCG3, SCG5, SCMH1,
SCN3A, SCN8A, SCP2, SDC1, SDC4, SDK1, SELENON, SEMA3C, SEMA3G, SEMA4A, SEMA4F, SEMA5A, SEMA6B, SEMA6C, SEMA6D, SEPHS1, SEPTIN11, SEPTIN6, SEPTIN7, SEPTIN8, SERINC2, SERPINA5, SERPINB1, SERTAD1, SERTAD2,
SETD1B, SETD4, SEZ6L2, SFMBT2, SFRP2, SFT2D2, SGCG, SGK1, SGK2, SGPP1, SGSM2, SH3BP4, SH3RF1, SH3RF2, SHC1, SHD, SHH, SHISA3, SHISA4, SHISA6, SHMT1, SHMT2, SHROOM3, SHROOM4, SIK2,
SIPA1L3, SIX1, SKIDA1, SLC12A2, SLC16A10, SLC16A2, SLC16A3, SLC16A9, SLC17A9, SLC1A5, SLC25A23, SLC25A27, SLC25A29, SLC25A35, SLC25A36, SLC25A48, SLC26A6, SLC26A7, SLC27A3, SLC29A1, SLC2A1, SLC2A13, SLC2A6, SLC34A2, SLC35E4,
SLC38A5, SLC39A1, SLC39A14, SLC39A2, SLC39A8, SLC45A4, SLC46A3, SLC4A11, SLC6A1, SLC6A2, SLC7A11, SLC7A3, SLC7A5, SLC7A8, SLC8A1, SLC9A5, SLCO4C1, SLFN11, SLFN13, SLFN5, SLIT3, SLITRK2, SMAD6, SMAD7, SMAD9,
SMAGP, SMARCA2, SMARCAD1, SMC6, SMIM10, SMIM10L2A, SMIM10L2B, SMIM14, SMIM32, SMN1, SMN2, SMPD1, SMTNL2, SNAI1, SNAI2, SNAPC1, SNPH, SNRNP48, SOCS3, SORBS2, SORT1, SOWAHA, SOWAHC, SOWAHD, SOX13,
SOX15, SOX5, SOX6, SOX9, SP8, SPARC, SPATA1, SPATA13, SPATS2L, SPHK1, SPNS2, SPPL2A, SPRY4, SPSB3, SPTBN1, SPTBN2, SPTLC3, SQLE, SREK1, SREK1IP1, SRGAP1, SRSF10, SRSF11, SRY, SSH2,
ST6GAL1, ST6GALNAC3, ST6GALNAC5, ST8SIA2, STARD10, STARD4, STK17B, STMN2, STMN3, SUCLA2, SUCLG1, SULF1, SULF2, SUSD2, SV2A, SVEP1, SYDE2, SYNDIG1, SYNE1, SYNGAP1, SYNGR3, SYNPO2, SYT11, SYT13, SYT4,
SYTL5, TAC3, TACC1, TACR1, TAF1D, TAF4, TAFA5, TANC2, TBC1D16, TBP, TBX2, TBX20, TBX3, TBXT, TCEAL5, TCEAL7, TCEAL8, TCEAL9, TCF4, TCF7L2, TCIRG1, TCL1A, TCN2, TDRD7, TDRKH,
TEAD1, TENM4, TENT4B, TENT5C, TET3, TGFBRAP1, THOC1, THRB, THY1, THYN1, TIA1, TICAM1, TINAGL1, TINCR, TLCD3B, TLE1, TLE3, TLN2, TLNRD1, TM7SF2, TMC6, TMCC1, TMCC2, TMCC3, TMEM108,
TMEM132E, TMEM139, TMEM26, TMEM37, TMEM51, TMEM54, TMEM63A, TMEM64, TMEM65, TMEM88, TMPPE, TMPRSS11D, TMSB4X, TMTC1, TNFAIP2, TNFRSF11B, TNFSF13B, TNIK, TNNI3, TNNT1, TNRC6B, TNS2, TNS4, TOM1L2, TOR1AIP2,
TOX2, TOX3, TP53I11, TPM2, TPM4, TPP1, TPPP3, TPR, TPRA1, TPST2, TRAF3IP2, TRANK1, TRAPPC3L, TRHDE, TRIL, TRIM2, TRIM46, TRIM47, TRIM61, TRIM65, TRIM8, TRPC6, TSC22D2, TSC22D3, TSFM,
TSHZ1, TSPAN15, TSPAN2, TSPAN3, TSPAN9, TSPOAP1, TTC14, TTC7A, TTC7B, TTLL6, TUBA4A, TUBGCP2, TUFT1, TULP4, TUNAR, TUSC1, UBALD2, UBE2T, UHRF2, UMODL1, UNC13A, UNC5B, UNC5CL, UPF3B, UQCC3,
UQCRB, USP20, USP28, USP43, USP44, USP51, USP9Y, UTF1, UTRN, UTS2R, VANGL1, VARS2, VASH2, VCL, VEGFA, VEGFC, VGLL3, VIL1, VIM, VMA21, VPS13A, VRTN, VSIG10, VSIG10L, VTCN1,
VWA1, VWA5B2, VWF, WASL, WDFY2, WDR27, WDR35, WDR86, WDR91, WFDC2, WLS, WNT11, WNT2, WNT3, WNT8A, WTIP, WWTR1, XRN1, YPEL2, YRDC, YTHDF1, ZBED5, ZBTB17, ZBTB38, ZBTB46,
ZC4H2, ZCCHC14, ZCCHC2, ZDHHC11, ZDHHC11B, ZDHHC17, ZDHHC24, ZDHHC6, ZEB2, ZFHX3, ZFHX4, ZFP36L1, ZFP36L2, ZFPM1, ZFR2, ZFTA, ZIC2, ZIC3, ZMAT1, ZMIZ2, ZNF107, ZNF117, ZNF208, ZNF213, ZNF251,
ZNF334, ZNF362, ZNF397, ZNF490, ZNF503, ZNF521, ZNF524, ZNF557, ZNF558, ZNF595, ZNF628, ZNF703, ZNF704, ZNF708, ZNF711, ZNF716, ZNF718, ZNF726, ZNF728, ZNF729, ZNF732, ZNF750, ZNF880, ZNF90, ZNF91,
ZNF99, ZRANB2, ZSCAN10, ZSCAN5A, ZSCAN5B, ZSCAN5C, ZSCAN5DP, ZYG11A

Set: PMC8185471-mmc4.xlsx-D2-DEGs Between SOX15 KO DPs And WT DPs Cells At Day 2 Padj 0 05 Log2FoldChange 0 5 SOX15 KO WT Or Log2FoldChange -0 5 SOX15 KO WT SOX15
Study: PMC8185471
